Transcription factor: ZNF32 (zinc finger protein 32)
Species: Homo sapiens
Database: ChEA3 tissue library, ovary
Content: genes co-expressed with the factor in samples of this tissue

Co-expressed genes (300):
ZNF322, NDUFB1, ZNF627, PYURF, PSMD10, ZNF140, SAMTOR, SLC30A6, ZNF879, ZNF410, RPS7, TMEM14C, ZBED11, RPL24, ST13P15, SPAST, RPS3A, MRPL42, ATP5F1C, DCK, SRP9, ZFP2, VN1R108P, PEX13, BSND,
LSM2, CIBAR1, MAGT1, ARHGAP12, ANAPC16, PTCD3, FPGT, ATL2, HNRNPLL, MOB1A, KRTCAP3, TMEM230, PCNP, FAM8A1, IQCB1, MRS2, TMEM14B, RNF170, ASCC1, TAF7, XX-CR54.1, SLC35A5, MAT2B, ZNF136, RP11-411B10.8,
ARPC5, TSNAXIP1, UQCRFS1, RBBP9, AC005086.3, CDKAL1, CPNE3, RP11-154P18.2, ZNF600, ZNF626, ELMOD2, ZNF709, ZNF485, ACTL8, H1-3, RBBP4, RP3-341D10.1, PAGE2B, PREPL, NXT1, ZNF695, TIA1, TMEM183A, ALG9, MOB4,
CFAP36, RPS10, CGGBP1, ARL1, SNAPIN, RHOQ, ASNSD1, FAM204A, UBTD2, PPEF2, ZNF681, H2BC4, TMED2, AC092646.2, ARPC3, RPL39, TPT1P13, SINHCAF, RP11-14J7.7, CEP70, TSLIG2, RP11-530A18.1, THNSL1, NIPSNAP2, COX5B,
C8orf76, TRUB1, TMEM50B, ATP5PD, RPS18, TMEM128, FUNDC2, RPS3AP24, THUMPD3, SDHAF4, ARL5B, H2AC7, PHTF2, ATP5PB, UQCRC2, PRKRA, RPL21P43, NDUFB5, MOAP1, ZNF443, CDC42, RAD17P1, UCMA, CTSL3P, GOLT1B,
AC027612.1, RP11-552O4.2, SUCLG1, RP11-1360M22.10, OR5J1P, NARS2, PTGES3P4, RP11-478L17.1, ATRAID, ZNF14, CAPZA2, KRT16P4, CTD-2014N11.1, HBP1, RP11-643G16.4, RP11-84O12.2, RP11-451O13.1, ALG1L8P, RPS24P6, RANP7, MYMK, ATP6AP2, H4C4, SLX9P1, CFAP144,
TMEM106B, NRSN1, RP11-325M4.2, PPM1A, RPS11, LYPLA1, TPM4P1, MRPS35, RP11-146N23.1, CTC-543D15.1, IFT52, UBE2Q2, RNF130, ZNF22, RP1-281H8.3, SRP68P2, OR7E105P, ANXA2P1, MYNN, GOLGA7, VDAC3, EFCAB7, AP000925.2, NCR2, XPO1,
GLO1, CFAP53, TCEAL2, OAT, H1-2, ARSFP1, LTAP1, UBE2D2, RP11-90H3.2, ZNF268, RP4-635A23.4, UBE2NP1, TSEN15, MFN1, FASTKD2, RP11-2J18.1, ATP6V1A, FH, ZMYM1, SHOC2, SIKE1, FBXL5, ZBTB1, POLR2B, RAP1AP,
PPA1, RPL31P12, OR13E1P, SUDS3, SPG21, RP11-297L17.6, RPS4XP10, VN1R32P, MAIP1, LRIF1, SAMD13, RPAP3, RP11-165H4.2, ILF2, AC012501.3, MRPL48, RP11-382N13.3, PRCP, TMTC3, SCYL2, CRNKL1, USP17L5, MTND1P16, ZNF420, VNN3P,
PPA2, TMEM165, NCKAP1, FRG1DP, PPCS, AC133551.1, COXFA4, PLS3, SYF2P2, CREM, GLRX5, MOXD1, SYF2, PAIP1, CTB-159G17.4, RPS6, SRSF3, SNUPN, PMS2P10, PRELID3B, GRPEL2, USP17L27, USP17L28, USP17L29, USP17L30,
KATNBL1, NDUFB9, CTNNB1, SENP8, COP1, PSMB4, RARS2, TP53TG3F, RPL10A, ANKRD49, PSAT1P1, DPY19L4, RPS15A, VPS35, TTC3P1, AC115115.4, ZNF480, ZBTB44, MYL6, COMMD3, NDUFS1, UBE2F, INTS14, MKKS, ZNF491,
C5orf15, RP11-255H23.2, ARMC1, SSR2, POLR2K, CFAP97, WWP1P1, CNOT8, ENPP7P6, SUMO1, LRRC75A, ZNF124, ZNF260, EIF1AX, CAND1, RP11-334A14.2, MRPL58, SDHD, C11orf58, DSTN, NIT2, PHB1P8, PIGC, FOXN2, RPL23AP21
